Saccopteryx leptura: curated Gene Ontology annotations
Source: UniProt-GOA
Evidence codes: ISS sequence or structural similarity

mitochondrial electron transport, NADH to ubiquinone (biological process, GO:0006120)
- MT-ND2 (NADH-ubiquinone oxidoreductase chain 2): involved in, ISS

mitochondrial respiratory chain complex I assembly (biological process, GO:0032981)
- MT-ND2: involved in, ISS

NADH dehydrogenase (ubiquinone) activity (molecular function, GO:0008137)
- MT-ND2: enables, ISS

mitochondrial inner membrane (cellular component, GO:0005743)
- MT-ND2: located in, ISS
